Organism: Gallus gallus
Source: Gene Ontology annotations
Aspect: molecular function
Evidence codes: IEA electronic annotation; ISS sequence or structural similarity

Genes annotated directly (3):
- ATM (ATM serine/threonine kinase): enables, IEA
- ATR (ATR serine/threonine kinase): enables, IEA
- PRKDC (protein kinase, DNA-activated, catalytic polypeptide): enables, IEA; ISS

GO term: histone H2AXS139 kinase activity
Catalysis of the reaction: histone H2AX-serine (position 139) + ATP = histone H2AX-phosphoserine (position 139) + ADP. This reaction is the addition of a phosphate group to the serine residue at position 139 of histone variant H2AX.
Identifier: GO:0035979
Parent terms: is a protein serine/threonine kinase activity; is a histone H2AX kinase activity
